Organism: Mus musculus
Source: Gene Ontology annotations
Aspect: biological process
Evidence codes: IEA electronic annotation; IMP mutant phenotype; ISO sequence orthology; ISS sequence or structural similarity

Genes annotated directly (10):
- Pphln1 (periphilin 1): involved in, ISS; ISO
- L3mbtl1 (L3MBTL1 histone methyl-lysine binding protein): involved in, ISO
- Tasor (transcription activation suppressor): involved in, ISS; IEA; ISO
- Morc2a (microrchidia 2A): involved in, ISS; ISO
- Morc2b (microrchidia 2B): involved in, ISO
- Zfp512b (zinc finger protein 512B): involved in, IMP PMID:38961301; IEA
- Zfp512 (zinc finger protein 512): involved in, IMP PMID:38961301; IEA
- Ezh1 (enhancer of zeste 1 polycomb repressive complex 2 subunit): involved in, IEA
- Ezh2 (enhancer of zeste 2 polycomb repressive complex 2 subunit): involved in, IEA
- Mphosph8 (M-phase phosphoprotein 8): involved in, ISS; IEA; ISO

Further genes annotated to more specific terms (55):
Dnmt3c, Tdrd1, Bmi1, Setdb1, Tdrd5, Fkbp6, Smyd5, Mbd2, Ddx4, Dot1l, Piwil2, G2e3, Daxx, Mael, Rif1, Bend3, Mov10l1, Baz2a, Piwil1, Suv39h2, Morc1, Atrx, Ppm1d, Resf1, Tex15,
Hells, Dnmt1, Hdac1, Ctcf, Dnmt3l, Spin1, Sirt6, Ehmt2, Gm52993, Suv39h1, Suz12, Tdrd12, Kmt2b, Dnmt3a, Trim28, Mbd3, Spocd1, Tnrc18, Mbd3l1, Ehmt1, Sirt1, Mbd1, Atf7ip, Cenpv, Dnmt3b,
Smarca5, Hat1, Tdrd9, Dicer1, Piwil4

GO term: constitutive heterochromatin formation
The compaction of chromatin into heterochromatin, a conformation that is refractory to transcription and in that involves the methylation of histone H3K9. Constitutive heterochromatin cannot be converted back to euchromatin, the transcriptionally-active conformation.
Identifier: GO:0140719
Synonyms: constitutive heterochromatin assembly
Parent terms: is a heterochromatin formation
Child terms with annotated genes: DNA methylation-dependent constitutive heterochromatin formation (39); pericentric heterochromatin formation (7); subtelomeric heterochromatin formation (9); transposable element silencing by heterochromatin formation (29)
